Organism: Homo sapiens
Source: Harmonizome dataset GeneRIF Biological Term Annotations
Set type: biological term
Association: gene-biological term associations from literature-supported statements describing functions of genes
Measurement: association by literature curation

Genes (73):
ACADL ACKR1 ALCAM APP ARAP3 ATM ATR B4GALNT1 CBL CCL2 CCN2 CD40LG CDC37 CDKN1B CDKN2A CDX2 CFH CHEK1 CRP CUL1 CYB5A CYB5R3 CYP3A4 DRD1 EGFR
EZH2 F10 F2R F3 FLNC HOXB7 HSP90AA1 HTRA1 ICAM1 IGF1 IL1RN IL22 ITGA2B ITGB3 LGALS3 MAGEB2 MDM2 MGMT MIF MIR10B MIR21 MIR337 NEU3 NF2 NFKB1
NOTCH2 NOTCH3 NPPB OLR1 PEX12 PREP PRKDC RGS2 RGS3 RGS4 RGS5 SFTPB SFTPC SOCS7 SPP1 SPRR3 SUPT16H TNFSF10 TNNT1 TP53 TPO VHL WAS

Gene set: minimally
